Organism: Homo sapiens
Source: miEAA, NPInter mature

microRNAs (56):
hsa-miR-146a-3p hsa-miR-1271-3p hsa-miR-6504-3p hsa-miR-4306 hsa-miR-204-3p hsa-miR-542-3p hsa-miR-205-5p hsa-miR-29b-2-5p hsa-miR-29a-5p hsa-miR-15b-5p hsa-miR-494-3p hsa-miR-185-3p hsa-miR-381-3p hsa-miR-27b-3p hsa-miR-376a-3p hsa-miR-211-3p hsa-miR-300 hsa-miR-149-3p hsa-miR-3064-3p hsa-miR-362-5p hsa-miR-431-5p hsa-miR-155-3p hsa-miR-708-3p hsa-miR-5590-3p hsa-miR-212-5p
hsa-miR-3681-3p hsa-miR-199a-5p hsa-miR-363-5p hsa-miR-330-3p hsa-miR-502-5p hsa-miR-326 hsa-miR-146b-5p hsa-miR-96-5p hsa-miR-329-3p hsa-miR-424-5p hsa-miR-1306-3p hsa-miR-151a-3p hsa-miR-16-1-3p hsa-miR-6835-3p hsa-miR-665 hsa-miR-296-3p hsa-miR-28-3p hsa-miR-338-3p hsa-miR-497-3p hsa-miR-33a-3p hsa-miR-216a-3p hsa-miR-7153-5p hsa-miR-503-3p hsa-miR-506-3p hsa-miR-3139
hsa-miR-376b-3p hsa-miR-34a-3p hsa-miR-195-3p hsa-miR-4644 hsa-miR-182-3p hsa-miR-501-3p

microRNA set: RP11-159D12.9
